Factor: CNOT3 (CCR4-NOT transcription complex subunit 3) (part 8 of 8)
Species: Homo sapiens
Database: GTRD 20.06
Method: at least one ChIP-seq meta-cluster of the factor in the promoter, -1000 to +100 bp from the transcription start site

Bound genes, continued:
SPTB, SPTBN1, SPTBN2, SPTBN4, SPTBN5, SPTLC1, SPTSSA, SPTSSB, SPTY2D1, SPX, SQLE, SQLE-DT, SQOR, SQSTM1, SRA1, SRBD1, SRC, SRCAP, SRCAP-AS1, SRCIN1, SRD5A1, SRD5A2, SRD5A3, SRD5A3-AS1, SREBF1,
SREK1, SRF, SRGAP1, SRGAP2, SRGAP2B, SRGAP3, SRI, SRL, SRM, SRP14, SRP14-DT, SRP19, SRP54, SRP68, SRP9, SRPK1, SRPK2, SRPK2P1, SRPK3, SRPRA, SRPRB, SRPX, SRR, SRRD, SRRM1,
SRRM2, SRRM2-AS1, SRRM3, SRRM4, SRRM5, SRRT, SRSF1, SRSF10, SRSF11, SRSF12, SRSF2, SRSF3, SRSF4, SRSF5, SRSF6, SRSF7, SRSF8, SRSF8CP, SRSF9, SRXN1, SS18, SS18L1, SS18L2, SSB, SSBL5P,
SSBP1, SSBP2, SSBP3, SSBP3P4, SSBP3P5, SSBP3P6, SSBP4, SSC4D, SSC5D, SSH1, SSH2, SSH3, SSNA1, SSPN, SSPOP, SSR1, SSR2, SSR3, SSR4, SSR4P1, SSRP1, SSTR2, SSTR3, SSTR4, SSTR5-AS1,
SSU72, SSU72-AS1, SSUH2, SSX2IP, ST13, ST13P17, ST13P19, ST13P20, ST13P4, ST14, ST18, ST20, ST20-MTHFS, ST3GAL1, ST3GAL2, ST3GAL3, ST3GAL4, ST3GAL5, ST3GAL6, ST6GAL1, ST6GAL2, ST6GALNAC2, ST6GALNAC3, ST6GALNAC4, ST6GALNAC5,
ST6GALNAC6, ST6GALNAC6-1, ST7-OT4, ST7L, ST8SIA1, ST8SIA2, ST8SIA4, ST8SIA5, ST8SIA5-DT, ST8SIA6, ST8SIA6-AS1, STAB1, STAC, STAG1, STAG1-DT, STAG2, STAG3, STAG3L4, STAG3L5P, STAM, STAM-DT, STAM2, STAMBP, STAMBPL1, STAP2,
STAR, STARD10, STARD13, STARD3, STARD3NL, STARD4, STARD4-AS1, STARD5, STARD6, STARD7, STARD8, STARD9, STAT1, STAT2, STAT3, STAT4-AS1, STAT5A, STAT5B, STAT6, STAU1, STAU2, STC1, STC2, STEAP1, STEAP2,
STEAP2-AS1, STEAP3, STEAP3-AS1, STEAP4, STIL, STIM1, STIM1-AS1, STIM2, STIM2-AS1, STIMATE, STIMATE-MUSTN1, STIP1, STK10, STK11, STK11IP, STK16, STK17A, STK17B, STK24, STK25, STK26, STK3, STK31, STK32A, STK32B,
STK32C, STK33, STK35, STK36, STK38, STK38L, STK4, STK4-DT, STK40, STKLD1, STMN1, STMN3, STMND1, STMP1, STN1, STOM, STOML1, STOML2, STON1, STON2, STOX1, STOX2, STPG1, STPG2, STPG4,
STRA6, STRADA, STRADB, STRBP, STRIP2, STRN, STRN3, STRN4, STT3B, STUB1, STUB1-DT, STUM, STX10, STX11, STX12, STX16, STX16-NPEPL1, STX17, STX18, STX18-AS1, STX18P1, STX1A, STX1B, STX2, STX3,
STX4, STX5, STX5-DT, STX6, STX7, STX8, STXBP1, STXBP2, STXBP3, STXBP4, STXBP5, STXBP5-AS1, STXBP5L, STXBP6, STYK1, STYX, STYXL1, STYXL2, SUB1, SUCLA2, SUCLA2-AS1, SUCLG1, SUCLG2, SUCLG2-DT, SUCO,
SUFU, SUGCT, SUGP1, SUGP2, SUGT1, SUGT1-DT, SUGT1P1, SUGT1P3, SUGT1P4-STRA6LP, SUGT1P4-STRA6LP-CCDC180, SULF1, SULF2, SULT1A1, SULT2B1, SULT4A1, SULT6B1, SUMF2, SUMO1, SUMO2, SUMO3, SUMO4, SUN1, SUN2, SUOX, SUPT16H,
SUPT20H, SUPT20HL2, SUPT3H, SUPT4H1, SUPT5H, SUPT6H, SUPT7L, SUPV3L1, SURF1, SURF2, SURF4, SURF6, SUSD1, SUSD2, SUSD3, SUSD4, SUSD5, SUSD6, SUV39H1, SUV39H2, SUZ12, SV2A, SV2B, SV2C, SVBP,
SVIL, SVIL-AS1, SVIP, SVOP, SWAP70, SWI5, SWT1, SYAP1, SYBU, SYCE1, SYCE1L, SYCE2, SYCE3, SYCN, SYCP2, SYCP3, SYDE1, SYDE2, SYK, SYMPK, SYN1, SYN2, SYN3, SYNC, SYNCRIP,
SYNCRIPP1, SYNDIG1L, SYNE1, SYNE2, SYNE3-AS1, SYNE4, SYNGAP1, SYNGR1, SYNGR2, SYNGR3, SYNGR4, SYNJ1, SYNJ2, SYNM, SYNPO, SYNPO2, SYNPO2L, SYNPO2L-AS1, SYNPR, SYNRG, SYP, SYPL1, SYS1, SYS1-DBNDD2, SYT1,
SYT10, SYT12, SYT13, SYT14, SYT15, SYT16, SYT17, SYT2, SYT3, SYT4, SYT5, SYT6, SYT7, SYT8, SYT9, SYT9-AS1, SYTL1, SYTL2, SYTL4, SYVN1, SZRD1, SZT2, TAB1, TAB2, TAB3,
TAC1, TAC3, TACC1, TACC2, TACC3, TACO1, TACR1, TACR2, TADA2A, TADA2B, TADA3, TAF10, TAF12, TAF13, TAF15, TAF1B, TAF1C, TAF1D, TAF2, TAF3, TAF4, TAF4B, TAF5L, TAF5LP1, TAF6,
TAF6L, TAF7, TAF7L, TAF8, TAF9, TAFA2, TAFA4, TAFA5, TAFAZZIN, TAGAP-AS1, TAGLN, TAGLN2, TAL1, TALDO1, TANC1, TANGO2, TANGO6, TANK, TAOK1, TAOK2, TAOK3, TAP1, TAP2, TAPBP, TAPBPL,
TAPT1, TAPT1-AS1, TARBP1, TARBP2, TARDBP, TARID, TARS1, TARS3, TAS1R1, TASL, TASOR, TASOR2, TASP1, TAT-AS1, TATDN1, TATDN2, TATDN3, TAX1BP1, TAX1BP1-AS1, TAX1BP3, TBC1D1, TBC1D10A, TBC1D10B, TBC1D10C, TBC1D12,
TBC1D13, TBC1D14, TBC1D15, TBC1D16, TBC1D17, TBC1D19, TBC1D2, TBC1D22A, TBC1D22B, TBC1D23, TBC1D24, TBC1D25, TBC1D2B, TBC1D30, TBC1D31, TBC1D32, TBC1D4, TBC1D5, TBC1D8, TBC1D8-AS1, TBC1D9, TBC1D9B, TBCA, TBCB, TBCC,
TBCCD1, TBCD, TBCEL, TBCK, TBK1, TBKBP1, TBL1X, TBL1XR1, TBL2, TBL3, TBP, TBPL1, TBPL2, TBR1, TBX1, TBX10, TBX15, TBX18, TBX2, TBX20, TBX21, TBX3, TBX4, TBX5, TBX5-AS1,
TBX6, TBXA2R, TBXAS1, TBXT, TC2N, TCAF1, TCAIM, TCAM1P, TCAP, TCEA1, TCEA2, TCEA3, TCEAL2, TCEAL3, TCEAL4, TCEAL5, TCEANC, TCEANC2, TCERG1, TCERG1L, TCF12, TCF15, TCF19, TCF20, TCF23,
TCF24, TCF25, TCF3, TCF4, TCF7, TCF7L1, TCF7L2, TCFL5, TCHP, TCIRG1, TCL1A, TCN2, TCOF1, TCP1, TCP10L, TCP11, TCP11L1, TCP11L2, TCP1P3, TCTA, TCTN1, TCTN2, TCTN3, TDG, TDH-AS1,
TDP1, TDP2, TDRD1, TDRD10, TDRD12, TDRD15, TDRD3, TDRD5, TDRD6, TDRD6-AS1, TDRD7, TDRD9, TDRKH, TDRKH-AS1, TDRP, TEAD1, TEAD2, TEAD3, TEAD4, TEC, TECPR1, TECPR2, TECR, TEDC1, TEDC2,
TEDC2-AS1, TEF, TEFM, TEKT1, TEKT2, TEKT3, TEKT4, TEKT4P2, TELO2, Telomerase-vert, TEN1, TEN1-CDK3, TENM2, TENM3, TENM4, TENT4A, TENT4B, TENT5A, TENT5B, TENT5C, TENT5C-DT, TENT5D, TEP1, TEPSIN, TERB1,
TERC, TERF1, TERF2, TERT, TES, TESC, TESK1, TESMIN, TESPA1, TET1, TET2, TET3, TEX10, TEX11, TEX12, TEX13C, TEX14, TEX14BP, TEX19, TEX2, TEX22, TEX26, TEX26-AS1, TEX26-AS2, TEX261,
TEX264, TEX28, TEX29, TEX30, TEX35, TEX38, TEX55, TEX56P, TEX9, TF, TFAM, TFAP2A, TFAP2C, TFAP2E, TFAP2E-AS1, TFAP4, TFB1M, TFB2M, TFB2MP1, TFCP2, TFCP2L1, TFDP1, TFDP2, TFDP3, TFE3,
TFEB, TFF2, TFF3, TFG, TFGP1, TFIP11, TFPI2, TFR2, TFRC, TGDS, TGFA, TGFB1, TGFB1I1, TGFB2, TGFB3, TGFBI, TGFBR1, TGFBR2, TGFBR3, TGFBR3L, TGFBRAP1, TGIF1, TGIF2, TGIF2-RAB5IF, TGM2,
TGOLN2, TGS1, TH, TH2LCRR, THADA, THAP1, THAP10, THAP11, THAP12, THAP12P3, THAP12P8, THAP3, THAP3P1, THAP4, THAP5, THAP6, THAP7, THAP7-AS1, THAP8, THAP9-AS1, THBD, THBS1, THBS2, THBS3, THBS3-AS1,
THBS4, THBS4-AS1, THEM4, THEM5, THEM6, THEMIS2, THNSL1, THNSL2, THOC1, THOC2, THOC3, THOC5, THOC6, THOC7, THOP1, THRA, THRAP3, THRB, THSD1, THSD7A, THSD7B, THTPA, THUMPD1, THUMPD2, THUMPD3,
THUMPD3-AS1, THY1, THYN1, TIAL1, TIAM1, TIAM1-AS1, TIAM2, TICAM1, TICAM2, TICRR, TIE1, TIFA, TIGAR, TIGD1, TIGD2, TIGD3, TIGD4, TIGD5, TIGD6, TIGD7, TIMCC, TIMELESS, TIMM10B, TIMM13, TIMM17A,
TIMM17B, TIMM21, TIMM22, TIMM23, TIMM23B, TIMM29, TIMM44, TIMM50, TIMM8A, TIMM8B, TIMMDC1, TIMP1, TIMP2, TIMP3, TINAGL1, TINCR, TINF2, TIPARP, TIPE1, TIPE3, TIPIN, TIPRL, TIRAP, TJAP1, TJP1,
TJP2, TJP3, TK1, TK2, TKFC, TKT, TKTL1, TKTL2, TLCD1, TLCD2, TLCD3A, TLCD3B, TLCD4, TLCD4-RWDD3, TLCD5, TLDC2, TLE1, TLE1-DT, TLE2, TLE3, TLE4, TLE5, TLE6, TLK1, TLK2,
TLK2P1, TLL1, TLN1, TLN2, TLNRD1, TLR5, TLX1, TLX1NB, TLX2, TLX3, TM2D1, TM2D2, TM2D3, TM4SF18-AS1, TM4SF19-AS1, TM6SF1, TM6SF2, TM7SF2, TM7SF3, TM9SF1, TM9SF3, TM9SF4, TMA16, TMA7, TMBIM1,
TMBIM4, TMBIM6, TMC4, TMC5, TMC6, TMC7, TMC8, TMCC1, TMCC1-DT, TMCC2, TMCC3, TMCO1, TMCO4, TMCO6, TMED1, TMED10, TMED2, TMED3, TMED4, TMED5, TMED7, TMED7-TICAM2, TMED8, TMED9, TMEFF1,
TMEFF2, TMEM101, TMEM105, TMEM106A, TMEM106B, TMEM106C, TMEM107, TMEM108, TMEM109, TMEM109-DT, TMEM11, TMEM11-DT, TMEM114, TMEM116, TMEM117, TMEM120A, TMEM120B, TMEM121, TMEM121B, TMEM123, TMEM123-DT, TMEM125, TMEM126A, TMEM126B, TMEM127,
TMEM128, TMEM129, TMEM130, TMEM131, TMEM131L, TMEM132A, TMEM132B, TMEM132C, TMEM132D, TMEM132E, TMEM132E-DT, TMEM134, TMEM135, TMEM138, TMEM141, TMEM143, TMEM144, TMEM145, TMEM147, TMEM147-AS1, TMEM14A, TMEM14B, TMEM14B-DT, TMEM14C, TMEM150A,
TMEM150C, TMEM151A, TMEM151B, TMEM154, TMEM158, TMEM160, TMEM161A, TMEM161B, TMEM161B-DT, TMEM163, TMEM164, TMEM165, TMEM167A, TMEM167B, TMEM167B-DT, TMEM168, TMEM169, TMEM17, TMEM170A, TMEM170B, TMEM171, TMEM175, TMEM176A, TMEM176B, TMEM177,
TMEM178A, TMEM178B, TMEM179, TMEM179B, TMEM18, TMEM18-DT, TMEM181, TMEM182, TMEM183A, TMEM183AP2, TMEM183BP, TMEM184A, TMEM184B, TMEM184B-AS1, TMEM184C, TMEM185A, TMEM185B, TMEM186, TMEM187, TMEM190, TMEM191A, TMEM191C, TMEM198, TMEM198B, TMEM200A,
TMEM200B, TMEM200C, TMEM201, TMEM203, TMEM204, TMEM205, TMEM208, TMEM209, TMEM213, TMEM214, TMEM215, TMEM216, TMEM217, TMEM218, TMEM219, TMEM220, TMEM220-AS1, TMEM221, TMEM222, TMEM223, TMEM225B, TMEM229A, TMEM229B, TMEM230, TMEM231,
TMEM232, TMEM233, TMEM234, TMEM235, TMEM237, TMEM238L, TMEM242, TMEM243, TMEM245, TMEM248, TMEM25, TMEM250, TMEM253, TMEM254, TMEM255B, TMEM256, TMEM258, TMEM259, TMEM26, TMEM260, TMEM263, TMEM263-DT, TMEM265, TMEM266, TMEM267,
TMEM268, TMEM269, TMEM271, TMEM30A-DT, TMEM33, TMEM35B, TMEM37, TMEM38A, TMEM38B, TMEM39A, TMEM39B, TMEM41A, TMEM41B, TMEM42, TMEM43, TMEM44, TMEM45A, TMEM45B, TMEM47, TMEM50A, TMEM50B, TMEM51, TMEM51-AS1, TMEM52, TMEM53,
TMEM54, TMEM59, TMEM59L, TMEM60, TMEM61, TMEM62, TMEM63A, TMEM63B, TMEM63C, TMEM64, TMEM65, TMEM67, TMEM68, TMEM69, TMEM70, TMEM72, TMEM72-AS1, TMEM74, TMEM74B, TMEM79, TMEM80, TMEM82, TMEM86A, TMEM86B, TMEM87B,
TMEM88, TMEM89, TMEM8B, TMEM9, TMEM91, TMEM92, TMEM94, TMEM95, TMEM97, TMEM97P1, TMEM98, TMEM9B, TMIE, TMLHE, TMOD1, TMOD2, TMOD4, TMPO, TMPO-AS1, TMPOP2, TMPPE, TMPRSS12, TMPRSS4, TMPRSS5, TMPRSS9,
TMSB10, TMSB15B, TMSB4X, TMT1B, TMTC1, TMTC2, TMTC3, TMTC4, TMUB1, TMUB2, TMX1, TMX2, TMX2-CTNND1, TMX3, TMX4, TNC, TNFAIP1, TNFAIP2, TNFAIP3, TNFAIP8, TNFRSF10A, TNFRSF10A-DT, TNFRSF10B, TNFRSF10B-AS1, TNFRSF10C,
TNFRSF11A, TNFRSF11B, TNFRSF12A, TNFRSF13B, TNFRSF13C, TNFRSF14, TNFRSF18, TNFRSF19, TNFRSF1A, TNFRSF1B, TNFRSF25, TNFRSF4, TNFRSF8, TNFSF11, TNFSF12, TNFSF12-TNFSF13, TNFSF13, TNFSF13B, TNIK, TNIP1, TNIP2, TNK1, TNK2, TNKS, TNKS2,
TNKS2-DT, TNNC1, TNNC2, TNNI1, TNNI2, TNNT1, TNNT2, TNNT3, TNPO1, TNPO2, TNRC18, TNRC6A, TNRC6B, TNRC6C, TNRC6C-AS1, TNS1, TNS1-AS1, TNS2, TNS2-AS1, TNS3, TNS4, TNXB, TOB1, TOB1-AS1, TOB2,
TOE1, TOGARAM1, TOGARAM2, TOLLIP, TOLLIP-DT, TOM1, TOM1L1, TOM1L2, TOMM20, TOMM20L, TOMM22, TOMM34, TOMM40, TOMM40P4, TOMM5, TOMM6, TONSL, TOP1, TOP1MT, TOP2A, TOP2B, TOP3A, TOP3B, TOP6BL, TOPAZ1,
TOPBP1, TOR1A, TOR1AIP1, TOR1AIP2, TOR1B, TOR2A, TOR3A, TOR4A, TOX, TOX-DT, TOX2, TOX3, TOX4, TP53, TP53AIP1, TP53BP1, TP53I11, TP53I13, TP53I3, TP53INP1, TP53INP2, TP53RK, TP53TG1, TP53TG5, TP73,
TPBG, TPBGL, TPCN1, TPCN2, TPD52, TPD52L1, TPD52L2, TPD52L3, TPGS1, TPGS2, TPI1, TPI1P2, TPK1, TPM1, TPM2, TPM3, TPM3P9, TPM4, TPMT, TPO, TPP2, TPPP, TPPP3, TPR, TPRA1,
TPRG1L, TPRG1LP1, TPRKB, TPRN, TPRX2, TPSAB1, TPSP1, TPSP2, TPST1, TPST2, TPT1, TPTE, TPTE2P7, TRA2A, TRA2B, TRABD, TRABD-AS1, TRABD2B, TRADD, TRAF1, TRAF2, TRAF3, TRAF3IP2-AS1, TRAF4, TRAF5,
TRAF6, TRAF7, TRAFD1, TRAIP, TRAK1, TRAK2, TRAM1, TRAM1L1, TRAM2, TRAM2-AS1, TRANK1, TRAP1, TRAPPC1, TRAPPC10, TRAPPC11, TRAPPC12, TRAPPC13, TRAPPC14, TRAPPC2, TRAPPC2L, TRAPPC3, TRAPPC4, TRAPPC5, TRAPPC6A, TRAPPC6B,
TRAPPC8, TRAPPC9, TRBJ2-2, TRBJ2-2P, TRBJ2-3, TRBJ2-4, TRBJ2-5, TRBJ2-6, TRBJ2-7, TRCR1, TRDMT1, TREH, TREML2, TREML4, TRERF1, TREX1, TREX2, TRH, TRHDE, TRIAP1, TRIB1, TRIB2, TRIB3, TRIL, TRIM11,
TRIM11-AS1, TRIM13, TRIM14, TRIM15, TRIM16, TRIM17, TRIM2, TRIM23, TRIM24, TRIM25, TRIM26, TRIM27, TRIM28, TRIM29, TRIM3, TRIM32, TRIM33, TRIM35, TRIM36, TRIM37, TRIM39, TRIM4, TRIM41, TRIM45, TRIM46,
TRIM47, TRIM50, TRIM52, TRIM56, TRIM58, TRIM59, TRIM59-IFT80, TRIM60, TRIM61, TRIM62, TRIM65, TRIM67, TRIM68, TRIM69, TRIM7, TRIM71, TRIM8, TRIM9, TRIML2, TRIO, TRIOBP, TRIP10, TRIP11, TRIP12, TRIP13,
TRIP4, TRIP6, TRIQK, TRIR, TRIT1, TRMO, TRMT1, TRMT10A, TRMT10B, TRMT11, TRMT112, TRMT1L, TRMT1P1, TRMT2A, TRMT2B, TRMT44, TRMT5, TRMT6, TRMT61A, TRMT61B, TRMT9B, TRMU, TRNAU1AP, TRNP1, TRNT1,
TROAP, TRPA1, TRPC1, TRPC3, TRPC4, TRPC4AP, TRPC5, TRPC6, TRPC6P5, TRPM1, TRPM2, TRPM3, TRPM4, TRPM6, TRPM7, TRPS1, TRPT1, TRPV1, TRPV3, TRPV4, TRPV6, TRRAP, TRUB1, TRUB2, TSACC,
TSC1, TSC2, TSC22D1, TSC22D1-AS1, TSC22D2, TSC22D3, TSC22D4, TSEN15, TSEN2, TSEN34, TSEN54, TSFM, TSG101, TSGA10, TSHR, TSHZ1, TSHZ2, TSHZ3, TSKU, TSKU-AS1, TSLIG1, TSLIG2, TSLIG3B, TSLIG3C, TSLP,
TSN, TSNARE1, TSNAX, TSNAX-DISC1, TSNAX-DT, TSNAXIP1, TSPAN10, TSPAN11, TSPAN12, TSPAN14, TSPAN15, TSPAN17, TSPAN2, TSPAN3, TSPAN31, TSPAN32, TSPAN33, TSPAN4, TSPAN5, TSPAN7, TSPAN9, TSPEAR, TSPEAR-AS1, TSPO, TSPOAP1,
TSPOAP1-AS1, TSPY26P, TSPYL2, TSPYL5, TSR1, TSR2, TSR3, TSSC4, TSSK3, TSSK6, TST, TSTD1, TSTD2, TSTD3, TTBK1, TTBK2, TTC12, TTC12-DT, TTC13, TTC14, TTC14-DT, TTC16, TTC17, TTC19, TTC21A,
TTC21B, TTC22, TTC23, TTC23-AS1, TTC23L, TTC23L-AS1, TTC24, TTC27, TTC28, TTC28-AS1, TTC29, TTC3, TTC31, TTC32, TTC33, TTC34, TTC36-AS1, TTC38, TTC39A, TTC39A-AS1, TTC39B, TTC39C, TTC39C-AS1, TTC4, TTC41P,
TTC6, TTC7A, TTC7B, TTC8, TTC9, TTC9-DT, TTC9C, TTF2, TTI1, TTI2, TTK, TTL, TTLL1, TTLL1-AS1, TTLL10, TTLL10-AS1, TTLL11, TTLL12, TTLL13, TTLL2, TTLL3, TTLL4, TTLL5, TTLL6, TTLL7,
TTLL8, TTLL9, TTPA, TTPAL, TTR, TTTY14, TTYH1, TTYH2, TTYH3, TUB, TUBA1B, TUBA1C, TUBA3C, TUBA3D, TUBA3E, TUBA3FP, TUBA4A, TUBA4B, TUBA8, TUBB, TUBB2A, TUBB2B, TUBB3, TUBB3P1, TUBB4A,
TUBB4B, TUBB6, TUBB7P, TUBB8, TUBB8B, TUBB8P6, TUBD1, TUBE1, TUBG1, TUBG2, TUBGCP2, TUBGCP3, TUBGCP4, TUBGCP5, TUBGCP6, TUFM, TUFMP1, TUFT1, TULP1, TULP2, TULP3, TULP4, TUNAR, TUSC1, TUSC2,
TUSC3, TUT4, TUT7, TVP23A, TVP23B, TVP23C, TVP23C-CDRT4, TWF1, TWF2, TWF2-DT, TWIST1, TWIST2, TWNK, TWSG1, TWSG1-DT, TXLNA, TXLNG, TXN, TXN2, TXNDC11, TXNDC12, TXNDC15, TXNDC16, TXNDC17, TXNDC5,
TXNDC9, TXNIP, TXNL1, TXNL4A, TXNL4B, TXNRD1, TXNRD2, TXNRD3, TYK2, TYMP, TYMS, TYMSP2, TYRO3, TYSND1, TYW1, TYW1B, TYW5, TZMP1, U2AF1L4, U2AF2, U2SURP, U2SURP-AS1, U4, U47924.2, U73169.1,
U91324.1, UACA, UAP1, UAP1L1, UBA1, UBA2, UBA3, UBA5, UBA52, UBA6, UBA6-DT, UBA7, UBAC1, UBAC2, UBAC2-AS1, UBALD1, UBALD2, UBAP1, UBAP1L, UBAP2, UBAP2L, UBB, UBC, UBE2A, UBE2B,
UBE2C, UBE2D2, UBE2D3, UBE2D4, UBE2DNL, UBE2E1, UBE2E2, UBE2E2-DT, UBE2E3, UBE2F, UBE2F-SCLY, UBE2G1, UBE2G2, UBE2H, UBE2I, UBE2I-AS1, UBE2J1, UBE2J2, UBE2K, UBE2L3, UBE2L5, UBE2L6, UBE2M, UBE2N, UBE2O,
UBE2Q1, UBE2Q2, UBE2Q2P1, UBE2R2, UBE2S, UBE2T, UBE2U, UBE2V1, UBE2V2, UBE2W, UBE2Z, UBE3A, UBE3B, UBE3C, UBE3D, UBE4A, UBE4B, UBFD1, UBIAD1, UBL3, UBL4A, UBL5, UBL7, UBL7-DT, UBN1,
UBN2, UBOX5, UBOX5-AS1, UBP1, UBQLN1, UBQLN1-AS1, UBQLN2, UBQLN4, UBR1, UBR3, UBR4, UBR5, UBR7, UBTD1, UBTD2, UBTF, UBXN1, UBXN10, UBXN11, UBXN2A, UBXN2B, UBXN4, UBXN6, UBXN7, UBXN8,
UCHL1-DT, UCHL3, UCHL5, UCK1, UCK2, UCKL1, UCKL1-AS1, UCN2, UCP1, UCP2, UEVLD, UFD1, UFD1-AS1, UFL1, UFSP1, UFSP2, UGCG, UGDH, UGDH-AS1, UGGT1, UGGT2, UGP2, UGT1A1, UGT1A4, UGT1A5,
UGT8, UHMK1, UHRF1, UHRF2, UICLM, UIMC1, ULBP1, ULBP3, ULK1, ULK2, ULK3, ULK4, UMAD1, UMODL1, UMPS, UNC119, UNC119B, UNC13A, UNC13B, UNC13D, UNC45A, UNC50, UNC5A, UNC5B, UNC5B-AS1,
UNC5C, UNC5CL, UNC5D, UNC79, UNC80, UNC93A, UNC93B1, UNC93B5, UNC93B6, UNCX, UNG, UNK, UNKL, UNKL-AS1, UPB1, UPF1, UPF2, UPF3A, UPK1A, UPK2, UPK3A, UPK3B, UPP1, UPP2, UPRT,
UQCC1, UQCC2, UQCC3, UQCC4, UQCC5, UQCC6, UQCR10, UQCR11, UQCRB, UQCRC1, UQCRC2, UQCRFS1-DT, UQCRH, UQCRQ, URAHP, URB1, URB2, URGCP, URGCP-MRPS24, URI1, URM1, UROD, UROS, USB1, USE1,
USF1, USF2, USF3, USH1C, USH1G, USHBP1, USO1, USP1, USP10, USP11, USP12, USP13, USP14, USP15, USP16, USP19, USP2, USP2-AS1, USP20, USP21, USP22, USP24, USP25, USP27X, USP27X-DT,
USP28, USP29, USP3, USP3-AS1, USP30, USP31, USP32, USP33, USP34, USP34-DT, USP35, USP36, USP37, USP38, USP38-DT, USP39, USP4, USP40, USP42, USP43, USP44, USP45, USP46, USP46-DT, USP47,
USP48, USP49, USP5, USP51, USP53, USP54, USP6, USP6NL, USP6NL-AS1, USP7, USP7P1, USP8, USP9X, USPL1, UST, UTF1, UTP11, UTP15, UTP18, UTP20, UTP23, UTP4, UTP6, UTRN, UTS2B,
UTS2R, UVRAG, UVSSA, UXS1, UXT-AS1, VAC14, VAC14-AS1, VAMP1, VAMP2, VAMP3, VAMP4, VAMP5, VAMP7, VAMP8, VANGL1, VANGL2, VAPA, VAPB, VARS1, VARS2, VASH1, VASH2, VASN, VASP, VAT1,
Vault-3, VAV1, VAV2, VAV3, VAX1, VAX2, VBP1, VCAN, VCF1, VCF2, VCL, VCP, VCPKMT, VDAC1, VDAC2, VDAC3, VDR, VEGFA, VEGFB, VEGFC, VENTXP1, VEPH1, VESTAR, VEZF1, VEZT,
VGF, VGLL2, VGLL3, VGLL4, VHL, VIL1, VILL, VIM, VIM-AS1, VIPAS39, VIPR1, VIPR2, VIRMA, VIRMA-DT, VKORC1, VKORC1L1, VLDLR, VLDLR-AS1, VMA12, VMA21, VMA22, VMAC, VMO1, VMP1, VN1R28P,
VN1R38P, VOPP1, VPS11, VPS13A, VPS13A-AS1, VPS13B, VPS13B-DT, VPS13C, VPS13D, VPS16, VPS18, VPS26A, VPS26B, VPS26C, VPS28, VPS29, VPS33A, VPS33B, VPS33B-DT, VPS35, VPS35L, VPS36, VPS37A, VPS37B, VPS37C,
VPS37D, VPS39, VPS45, VPS4A, VPS4B, VPS51, VPS51P10, VPS51P3, VPS51P4, VPS52, VPS53, VPS54, VPS72, VPS8, VPS9D1, VPS9D1-AS1, VRK1, VRK2, VRK3, VRTN, VSIG10, VSIG10L, VSIG2, VSIR, VSNL1,
VSTM2A, VSTM2B, VSTM2B-DT, VSTM2L, VSTM4, VSTM5, VSX1, VTI1A, VTI1B, VTN, VTRNA2-1, VWA3B, VWA5B1, VWA5B2, VWA7, VWA8, VWA8-AS1, VWC2, VWCE, VWDE, VWF, WAC, WAPL, WAPL-DT, WARS1,
WARS2, WARS2-AS1, WAS, WASF1, WASF2, WASF3, WASH3P, WASH6P, WASHC2A, WASHC2C, WASHC2FP, WASHC3, WASHC4, WASHC5, WASL, WASL-DT, WBP1, WBP2, WBP2NL, WBP4, WDCP, WDFY1, WDFY2, WDFY3, WDFY3-AS2,
WDFY4, WDHD1, WDPCP, WDR1, WDR11, WDR11-DT, WDR12, WDR13, WDR17, WDR18, WDR19, WDR20, WDR24, WDR25, WDR26, WDR27, WDR3, WDR31, WDR33, WDR35, WDR35-DT, WDR36, WDR37, WDR38, WDR4,
WDR41, WDR43, WDR44, WDR45, WDR45B, WDR47, WDR48, WDR5, WDR53, WDR54, WDR55, WDR59, WDR6, WDR62, WDR7, WDR7-OT1, WDR70, WDR70P1, WDR72, WDR73, WDR76, WDR77, WDR81, WDR82, WDR83,
WDR83OS, WDR86, WDR86-AS1, WDR87, WDR87BP, WDR88, WDR89, WDR90, WDR91, WDR93, WDR97, WDSUB1, WDTC1, WEE1, WEE2-AS1, WFDC2, WFDC3, WFIKKN1, WFIKKN2, WFS1, WHR1, WHRN, WHSC1L2P, WIF1, WIPF1,
WIPF2, WIPF3, WIPI1, WIPI2, WIZ, WLS, WNK1, WNK2, WNK3, WNK4, WNT1, WNT10A, WNT10B, WNT11, WNT16, WNT2, WNT2B, WNT3, WNT3A, WNT4, WNT5A, WNT5A-AS1, WNT5B, WNT6, WNT7A,
WNT7B, WNT9B, WRAP53, WRAP73, WRN, WRNIP1, WSB1, WSB2, WSCD1, WSCD2, WT1, WT1-AS, WTAP, WTAPP1, WTIP, WWC1, WWC2, WWC2-AS2, WWC3, WWOX, WWP1, WWP2, WWTR1, WWTR1-AS1, XAB2,
XAGE-4, XAGE3, XBP1, XIAP, XK, XKR4-AS1, XKR5, XKR6, XKR7, XKR8, XKR9, XKRX, XPA, XPC, XPNPEP1, XPNPEP3, XPO1, XPO4, XPO5, XPO6, XPO7, XPOT, XPOTP1, XPR1, XRCC1,
XRCC2, XRCC3, XRCC4, XRCC5, XRCC6, XRN1, XRN2, XRRA1, XTBD1, XXYLT1, XXYLT1-AS1, XYLB, XYLT1, XYLT2, YAE1, YAE1-DT, YAF2, YAP1, YAP1-DT, YAP1P1, YARS1, YBEY, YBX1, YBX1P4, YBX1P7,
YBX2, YBX3, YDJC, YEATS2, YEATS4, YES1, YIF1A, YIF1B, YIPF1, YIPF2, YIPF3, YIPF4, YIPF5, YIPF6, YIPF7, YJEFN3, YJU2B, YKT6, YME1L1, YOD1, YPEL1, YPEL3, YPEL3-DT, YPEL5, YRDC,
YTHDC1, YTHDC2, YTHDF1, YTHDF2, YTHDF3, YWHAB, YWHAE, YWHAG, YWHAH, YWHAQ, YWHAQP5, YWHAZ, YY1, YY1AP1, Y_RNA, Z69720.1, Z82214.1, Z83851.1, Z92544.2, Z93241.1, Z93930.2, Z94721.1, Z95114.4, Z96074.1, Z97192.1,
Z97192.3, Z97200.1, Z97652.1, Z97653.1, Z98752.4, Z98884.1, Z99572.1, Z99774.1, Z99943.1, ZAP70, ZAR1, ZAR1L, ZBBX, ZBED1, ZBED11, ZBED3-AS1, ZBED4, ZBED5, ZBED5-AS1, ZBED6, ZBED8, ZBED8L, ZBP1, ZBTB1, ZBTB10,
ZBTB11-AS1, ZBTB12, ZBTB14, ZBTB16, ZBTB17, ZBTB18, ZBTB20, ZBTB20-AS1, ZBTB21, ZBTB22, ZBTB24, ZBTB25, ZBTB26, ZBTB3, ZBTB32, ZBTB33, ZBTB34, ZBTB35, ZBTB37, ZBTB38, ZBTB39, ZBTB4, ZBTB40, ZBTB41, ZBTB44,
ZBTB44-DT, ZBTB45, ZBTB46, ZBTB47, ZBTB48, ZBTB49, ZBTB5, ZBTB7A, ZBTB7B, ZBTB7C, ZBTB8B, ZBTB9, ZC2HC1A, ZC2HC1C, ZC3H10, ZC3H11A, ZC3H12A, ZC3H12C, ZC3H12D, ZC3H14, ZC3H15, ZC3H18, ZC3H3, ZC3H4, ZC3H6,
ZC3H7A, ZC3H7B, ZC3H8, ZC3HAV1, ZC3HAV1L, ZC3HC1, ZC4H2, ZCCHC10, ZCCHC12, ZCCHC14, ZCCHC17, ZCCHC18, ZCCHC2, ZCCHC24, ZCCHC4, ZCCHC7, ZCCHC8, ZCCHC9, ZCRB1, ZCWPW1, ZCWPW2, ZDBF2, ZDHHC1, ZDHHC11, ZDHHC11B,
ZDHHC12, ZDHHC13, ZDHHC14, ZDHHC15, ZDHHC16, ZDHHC17, ZDHHC18, ZDHHC2, ZDHHC20, ZDHHC21, ZDHHC22, ZDHHC23, ZDHHC24, ZDHHC3, ZDHHC4, ZDHHC5, ZDHHC6, ZDHHC7, ZDHHC8, ZDHHC8BP, ZDHHC9, ZEB1, ZEB1-AS1, ZEB2, ZEB2-AS1,
ZER1, ZFAND1, ZFAND2A, ZFAND2A-DT, ZFAND2B, ZFAND3, ZFAND3-DT, ZFAND4, ZFAND5, ZFAND6, ZFAS1, ZFAT, ZFHX2, ZFHX3, ZFHX3-AS1, ZFHX4, ZFHX4-AS1, ZFP1, ZFP14, ZFP2, ZFP28, ZFP28-DT, ZFP3-DT, ZFP30, ZFP36,
ZFP36L1, ZFP36L2, ZFP37, ZFP41, ZFP42, ZFP57, ZFP62, ZFP64, ZFP69, ZFP69B, ZFP82, ZFP90, ZFP91P1, ZFPL1, ZFPM1, ZFPM2, ZFR, ZFR2, ZFTA, ZFTRAF1, ZFX, ZFX-AS1, ZFYVE16, ZFYVE19, ZFYVE21,
ZFYVE26, ZFYVE28, ZFYVE9, ZG16B, ZGLP1, ZGPAT, ZGRF1, ZHX1, ZHX1-C8orf76, ZHX2, ZHX3, ZIC1, ZIC2, ZIC3, ZIC4, ZIC5, ZIK1, ZIM2, ZKSCAN2, ZKSCAN2-DT, ZKSCAN5, ZKSCAN7, ZKSCAN8, ZMAT1, ZMAT3,
ZMAT4, ZMAT5, ZMIZ1, ZMIZ1-AS1, ZMIZ2, ZMPSTE24, ZMYM2, ZMYM3, ZMYM4, ZMYM5, ZMYM6, ZMYND10, ZMYND11, ZMYND12, ZMYND15, ZMYND19, ZMYND8, ZNF10, ZNF100, ZNF101, ZNF106, ZNF114, ZNF12, ZNF121, ZNF132,
ZNF133, ZNF134, ZNF135, ZNF138, ZNF140, ZNF141, ZNF142, ZNF143, ZNF143-AS1, ZNF146, ZNF148, ZNF16, ZNF160, ZNF174, ZNF177, ZNF18, ZNF180, ZNF181, ZNF182, ZNF184, ZNF185, ZNF189, ZNF19, ZNF2, ZNF200,
ZNF202, ZNF205, ZNF207, ZNF211, ZNF212, ZNF213, ZNF213-AS1, ZNF214, ZNF215, ZNF217, ZNF219, ZNF22-AS1, ZNF222, ZNF224, ZNF225-AS1, ZNF227, ZNF23, ZNF232, ZNF232-AS1, ZNF233, ZNF234, ZNF236, ZNF236-DT, ZNF24, ZNF248,
ZNF25-DT, ZNF250, ZNF251, ZNF252P, ZNF252P-AS1, ZNF253, ZNF254, ZNF256, ZNF26, ZNF260, ZNF263, ZNF264, ZNF266, ZNF267, ZNF268, ZNF271P, ZNF273, ZNF274, ZNF276, ZNF277, ZNF28, ZNF280B, ZNF280D, ZNF281, ZNF282,
ZNF283, ZNF285, ZNF286A, ZNF287, ZNF292, ZNF295-AS1, ZNF3, ZNF30, ZNF300, ZNF302, ZNF311, ZNF316, ZNF318, ZNF319, ZNF32, ZNF320, ZNF321P, ZNF322, ZNF324, ZNF324B, ZNF326, ZNF329, ZNF331, ZNF333, ZNF334,
ZNF335, ZNF337-AS1, ZNF33B, ZNF34, ZNF341, ZNF341-AS1, ZNF343, ZNF345, ZNF346, ZNF347, ZNF354A, ZNF354B, ZNF354C, ZNF358, ZNF362, ZNF365, ZNF367, ZNF37BP, ZNF382, ZNF383, ZNF384, ZNF385A, ZNF385B, ZNF385C, ZNF385D,
ZNF394, ZNF395, ZNF396, ZNF397, ZNF398, ZNF407, ZNF407-AS1, ZNF408, ZNF41, ZNF410, ZNF414, ZNF418, ZNF419, ZNF420, ZNF423, ZNF425, ZNF426, ZNF426-DT, ZNF428, ZNF432, ZNF433, ZNF433-AS1, ZNF436, ZNF436-AS1, ZNF438,
ZNF439, ZNF44, ZNF440, ZNF441, ZNF444, ZNF445, ZNF446, ZNF45, ZNF451, ZNF454, ZNF460, ZNF460-AS1, ZNF461, ZNF462, ZNF467, ZNF468, ZNF469, ZNF470, ZNF470-DT, ZNF471, ZNF473, ZNF48, ZNF483, ZNF487, ZNF488,
ZNF490, ZNF492, ZNF496, ZNF497, ZNF500, ZNF501, ZNF502, ZNF503, ZNF503-AS1, ZNF503-AS2, ZNF507, ZNF510, ZNF512, ZNF512B, ZNF513, ZNF514, ZNF516, ZNF516-AS1, ZNF516-DT, ZNF517, ZNF518A, ZNF518B, ZNF519, ZNF521, ZNF524,
ZNF525, ZNF526, ZNF527, ZNF528, ZNF528-AS1, ZNF529, ZNF529-AS1, ZNF532, ZNF534, ZNF536, ZNF540, ZNF541, ZNF542P, ZNF544, ZNF546, ZNF548, ZNF549, ZNF550, ZNF551, ZNF554, ZNF555, ZNF556, ZNF557, ZNF558, ZNF559,
ZNF559-ZNF177, ZNF560, ZNF561, ZNF561-AS1, ZNF563, ZNF564, ZNF565, ZNF566, ZNF566-AS1, ZNF567, ZNF568, ZNF569, ZNF56P, ZNF57, ZNF570, ZNF571-AS1, ZNF572, ZNF573, ZNF574, ZNF575, ZNF576, ZNF577, ZNF578, ZNF579, ZNF580,
ZNF581, ZNF582, ZNF582-DT, ZNF583, ZNF584, ZNF585B, ZNF586, ZNF587B, ZNF589, ZNF592, ZNF593, ZNF594, ZNF594-DT, ZNF596, ZNF598, ZNF600, ZNF605, ZNF606, ZNF606-AS1, ZNF607, ZNF608, ZNF609, ZNF611, ZNF614, ZNF615,
ZNF616, ZNF618, ZNF619, ZNF620, ZNF621, ZNF622, ZNF623, ZNF624, ZNF627, ZNF628, ZNF629, ZNF630, ZNF638, ZNF639, ZNF641, ZNF644, ZNF646, ZNF649, ZNF649-AS1, ZNF652, ZNF652-AS1, ZNF653, ZNF654, ZNF655, ZNF660,
ZNF662, ZNF664, ZNF665, ZNF667, ZNF667-AS1, ZNF668, ZNF669, ZNF672, ZNF674, ZNF674-AS1, ZNF675, ZNF677, ZNF680, ZNF682, ZNF687, ZNF687-AS1, ZNF688, ZNF689, ZNF691, ZNF691-DT, ZNF692, ZNF692-DT, ZNF695, ZNF696, ZNF697,
ZNF699, ZNF7, ZNF70, ZNF701, ZNF702P, ZNF703, ZNF704, ZNF706, ZNF709, ZNF71, ZNF710, ZNF710-AS1, ZNF711, ZNF713, ZNF714, ZNF717, ZNF721, ZNF732, ZNF736, ZNF74, ZNF740, ZNF746, ZNF747, ZNF747-DT, ZNF750,
ZNF75A, ZNF75D, ZNF76, ZNF761, ZNF764, ZNF765, ZNF766, ZNF767P, ZNF768, ZNF77, ZNF770, ZNF771, ZNF773, ZNF774, ZNF775, ZNF775-AS1, ZNF776, ZNF778, ZNF778-DT, ZNF780A, ZNF780B, ZNF781, ZNF782, ZNF783, ZNF784,
ZNF785, ZNF786, ZNF787, ZNF789, ZNF79, ZNF790, ZNF790-AS1, ZNF792, ZNF793, ZNF793-AS1, ZNF799, ZNF8, ZNF8-DT, ZNF8-ERVK3-1, ZNF80, ZNF800, ZNF804A, ZNF804B, ZNF805, ZNF808, ZNF813, ZNF814, ZNF816, ZNF816-ZNF321P, ZNF818P,
ZNF821, ZNF829, ZNF83, ZNF831, ZNF835, ZNF836, ZNF837, ZNF839, ZNF84, ZNF84-DT, ZNF841, ZNF843, ZNF844, ZNF845, ZNF85, ZNF850-DT, ZNF852, ZNF853, ZNF860, ZNF862, ZNF865, ZNF875, ZNF879, ZNF880, ZNF888,
ZNF890P, ZNF892, ZNF90, ZNF98, ZNFX1, ZNG1A, ZNHIT1, ZNHIT3, ZNRD2, ZNRF1, ZNRF2, ZNRF3, ZP3, ZPBP, ZPBP2, ZPLD2P, ZPR1, ZRANB3, ZRSR2, ZSCAN1, ZSCAN10, ZSCAN12, ZSCAN16, ZSCAN16-AS1, ZSCAN18,
ZSCAN2, ZSCAN20, ZSCAN21, ZSCAN22, ZSCAN25, ZSCAN26, ZSCAN29, ZSCAN30, ZSCAN31, ZSCAN32, ZSCAN5A, ZSCAN5A-AS1, ZSCAN9, ZSWIM2, ZSWIM3, ZSWIM4, ZSWIM5, ZSWIM6, ZSWIM7, ZSWIM8, ZSWIM9, ZUP1, ZW10, ZWILCH, ZWINT,
ZXDC, ZYG11B, ZYX, ZZEF1, ZZZ3
